microRNA set: regulation of inner ear auditory receptor cell differentiation (GO:0045607)
Species: Rattus norvegicus
Database: miEAA, GO Annotations indirect mature

microRNAs (2):
- rno-miR-34a-3p
- rno-miR-34a-5p
